# chondrocyte differentiation involved in endochondral bone morphogenesis

Organism: Sus scrofa
Source: Gene Ontology annotations
Aspect: biological process
Evidence codes: IEA electronic annotation; ISS sequence or structural similarity

The process in which a chondroblast acquires specialized structural and/or functional features of a chondrocyte that will contribute to the development of a bone. A chondrocyte is a polymorphic cell that forms cartilage.

Genes annotated directly (1):
- SOX9 (SRY-box transcription factor 9): involved in, IEA; ISS

Further genes annotated to more specific terms (3):
NPPC ATF2 RARG

Identifier: GO:0003413
Parent terms: is a chondrocyte differentiation; part of cartilage development involved in endochondral bone morphogenesis
Child terms with annotated genes: growth plate cartilage chondrocyte differentiation (4); chondrocyte development involved in endochondral bone morphogenesis (2)
